microRNA set: cobalamin binding
Species: Homo sapiens
Database: miEAA, miRPathDB GO Molecular function mature

microRNAs (3):
- hsa-miR-3064-3p
- hsa-miR-4776-3p
- hsa-miR-5590-5p
